Organism: Mus musculus
Source: Alliance of Genome Resources disease annotations
Further genes annotated only to more specific terms: 553
Evidence codes: IEA electronic annotation

Associated genes (1):
- Nos3 (nitric oxide synthase 3, endothelial cell): marker via orthology, IEA based on Nos3 (Rno)

Disease: overnutrition
A nutrition disease that is characterized by an excess of a nutritional element, such as a vitamin, mineral, carbohydrate, protein, fat, or general energy content.
Identifier: DOID:654
Synonyms: hypernutrition
Parent terms: is a nutrition disease
Child terms with annotated genes: obesity (554)
